Organism: Mus musculus
Source: miEAA, NPInter mature

microRNAs (1):
mmu-miR-743b-3p

microRNA set: Plbd2
